Organism: Homo sapiens
Source: miEAA, GO Annotations indirect mature

microRNAs (193):
hsa-let-7b-5p, hsa-miR-101-5p, hsa-miR-103a-3p, hsa-miR-107, hsa-miR-10a-5p, hsa-miR-1208, hsa-miR-122-3p, hsa-miR-122-5p, hsa-miR-1233-5p, hsa-miR-1237-3p, hsa-miR-1245a, hsa-miR-1248, hsa-miR-125a-5p, hsa-miR-125b-5p, hsa-miR-129-5p, hsa-miR-1304-3p, hsa-miR-139-5p, hsa-miR-140-3p, hsa-miR-143-5p, hsa-miR-149-5p, hsa-miR-1537-5p, hsa-miR-15a-5p, hsa-miR-15b-5p, hsa-miR-16-5p, hsa-miR-17-3p,
hsa-miR-185-3p, hsa-miR-188-3p, hsa-miR-1908-5p, hsa-miR-1914-5p, hsa-miR-192-5p, hsa-miR-195-5p, hsa-miR-1976, hsa-miR-203a-3p, hsa-miR-20a-5p, hsa-miR-215-5p, hsa-miR-218-5p, hsa-miR-221-5p, hsa-miR-2276-5p, hsa-miR-2355-5p, hsa-miR-26a-1-3p, hsa-miR-27a-3p, hsa-miR-27b-3p, hsa-miR-2861, hsa-miR-29a-3p, hsa-miR-30a-5p, hsa-miR-3121-5p, hsa-miR-3135b, hsa-miR-3173-3p, hsa-miR-3184-5p, hsa-miR-3187-3p,
hsa-miR-320a-3p, hsa-miR-320b, hsa-miR-320c, hsa-miR-342-3p, hsa-miR-3613-3p, hsa-miR-3621, hsa-miR-3622b-5p, hsa-miR-3652, hsa-miR-3663-5p, hsa-miR-3672, hsa-miR-378a-5p, hsa-miR-3908, hsa-miR-3942-5p, hsa-miR-423-5p, hsa-miR-424-5p, hsa-miR-4279, hsa-miR-4294, hsa-miR-4300, hsa-miR-4418, hsa-miR-4430, hsa-miR-4435, hsa-miR-4437, hsa-miR-4446-5p, hsa-miR-4454, hsa-miR-4492,
hsa-miR-4498, hsa-miR-4508, hsa-miR-4511, hsa-miR-455-3p, hsa-miR-4674, hsa-miR-4695-5p, hsa-miR-4701-5p, hsa-miR-4703-5p, hsa-miR-4718, hsa-miR-4720-5p, hsa-miR-4722-3p, hsa-miR-4723-5p, hsa-miR-4751, hsa-miR-4755-3p, hsa-miR-4755-5p, hsa-miR-4761-5p, hsa-miR-4779, hsa-miR-4781-5p, hsa-miR-4793-5p, hsa-miR-4795-5p, hsa-miR-4799-3p, hsa-miR-484, hsa-miR-490-3p, hsa-miR-497-3p, hsa-miR-497-5p,
hsa-miR-4999-5p, hsa-miR-5001-5p, hsa-miR-5006-3p, hsa-miR-5008-5p, hsa-miR-500b-3p, hsa-miR-504-3p, hsa-miR-509-3-5p, hsa-miR-509-5p, hsa-miR-5196-3p, hsa-miR-526b-5p, hsa-miR-548ae-3p, hsa-miR-548ah-3p, hsa-miR-548aj-3p, hsa-miR-548am-3p, hsa-miR-548aq-3p, hsa-miR-548b-3p, hsa-miR-548e-5p, hsa-miR-548j-3p, hsa-miR-548s, hsa-miR-548x-3p, hsa-miR-5588-5p, hsa-miR-5591-5p, hsa-miR-5692b, hsa-miR-5692c, hsa-miR-5693,
hsa-miR-5698, hsa-miR-570-3p, hsa-miR-577, hsa-miR-583, hsa-miR-588, hsa-miR-605-5p, hsa-miR-606, hsa-miR-6072, hsa-miR-6081, hsa-miR-6090, hsa-miR-6131, hsa-miR-642a-5p, hsa-miR-649, hsa-miR-6499-3p, hsa-miR-6507-5p, hsa-miR-6513-3p, hsa-miR-660-3p, hsa-miR-663a, hsa-miR-6726-5p, hsa-miR-6727-3p, hsa-miR-6747-3p, hsa-miR-6760-3p, hsa-miR-6773-3p, hsa-miR-6778-3p, hsa-miR-6778-5p,
hsa-miR-6787-5p, hsa-miR-6790-3p, hsa-miR-6791-3p, hsa-miR-6795-3p, hsa-miR-6802-5p, hsa-miR-6815-5p, hsa-miR-6821-3p, hsa-miR-6825-5p, hsa-miR-6826-3p, hsa-miR-6826-5p, hsa-miR-6827-5p, hsa-miR-6829-3p, hsa-miR-6838-5p, hsa-miR-6843-3p, hsa-miR-6848-3p, hsa-miR-6861-3p, hsa-miR-6864-3p, hsa-miR-6865-5p, hsa-miR-6868-3p, hsa-miR-6870-3p, hsa-miR-6870-5p, hsa-miR-6874-5p, hsa-miR-6879-3p, hsa-miR-6887-3p, hsa-miR-6891-3p,
hsa-miR-6891-5p, hsa-miR-6892-3p, hsa-miR-7106-5p, hsa-miR-7111-5p, hsa-miR-744-5p, hsa-miR-762, hsa-miR-765, hsa-miR-7849-3p, hsa-miR-7851-3p, hsa-miR-7854-3p, hsa-miR-8055, hsa-miR-8073, hsa-miR-8079, hsa-miR-8485, hsa-miR-888-5p, hsa-miR-920, hsa-miR-92a-3p, hsa-miR-939-3p

microRNA set: positive regulation of oxidoreductase activity (GO:0051353)
